Organism: Homo sapiens
Source: GTRD 20.06 (part 1 of 2)
Method: at least one ChIP-seq meta-cluster of the factor in the promoter, -1000 to +100 bp from the transcription start site

Bound genes (4462):
A2M, AACS, AAR2, AATF, ABCA4, ABCA6, ABCA8, ABCB1, ABCB11, ABCB4, ABCC4, ABHD12B, ABHD5, ABI2, ABI3BP, ABRAXAS1, AC000372.1, AC002347.2, AC003687.1, AC003991.1, AC003992.1, AC004052.1, AC004160.1, AC004477.3, AC004492.1,
AC004656.1, AC004870.2, AC004908.3, AC005008.2, AC005021.1, AC005034.5, AC005224.2, AC005244.2, AC005550.1, AC005592.1, AC005609.5, AC005899.6, AC005899.8, AC006041.1, AC006058.3, AC006116.6, AC006557.3, AC007278.1, AC007403.1, AC007656.1, AC007671.1, AC007684.2, AC007786.2, AC007878.1, AC007953.1,
AC008050.1, AC008067.1, AC008083.2, AC008121.3, AC008269.2, AC008539.1, AC008588.1, AC008669.1, AC008870.1, AC008937.3, AC009032.1, AC009118.3, AC009137.2, AC009227.2, AC009320.1, AC009446.1, AC009464.1, AC009495.1, AC009495.2, AC009558.2, AC009754.1, AC010271.2, AC010424.3, AC010967.2, AC011284.1,
AC011287.2, AC011373.1, AC012363.1, AC012368.1, AC012370.1, AC012501.2, AC012508.1, AC012653.2, AC013286.1, AC013394.1, AC015849.3, AC015967.1, AC016405.1, AC016526.2, AC016597.2, AC016687.2, AC016885.1, AC018692.1, AC020658.4, AC020743.1, AC020743.3, AC021506.1, AC021713.1, AC022469.2, AC022537.1,
AC022778.1, AC023158.1, AC023347.1, AC023442.3, AC023481.1, AC023510.2, AC024084.1, AC024587.2, AC025280.2, AC025366.1, AC025423.4, AC025430.1, AC025465.3, AC025566.1, AC025811.1, AC026320.1, AC026336.2, AC026341.1, AC026474.1, AC026688.2, AC026719.1, AC027804.1, AC034195.1, AC036101.1, AC048387.1,
AC062004.1, AC062032.1, AC069079.1, AC069114.1, AC069133.1, AC073071.1, AC073133.1, AC073321.1, AC074050.3, AC074254.1, AC078814.1, AC078850.2, AC078851.1, AC078880.2, AC079248.1, AC079352.1, AC080078.2, AC083843.3, AC084211.1, AC084262.1, AC084346.1, AC087463.4, AC087623.3, AC087633.1, AC087741.1,
AC089984.1, AC090155.1, AC090457.1, AC090772.2, AC090802.1, AC090971.1, AC091173.1, AC091185.1, AC091563.1, AC091685.1, AC091917.1, AC091946.1, AC091979.2, AC091987.1, AC092111.1, AC092435.1, AC092546.1, AC092590.1, AC092802.2, AC092924.1, AC092979.1, AC093158.1, AC093278.2, AC093297.1, AC093388.1,
AC093423.2, AC093536.2, AC093689.1, AC093831.1, AC093843.1, AC093879.2, AC096666.1, AC096734.1, AC096947.1, AC097347.1, AC097505.1, AC097534.1, AC099344.2, AC099786.3, AC103808.6, AC103855.3, AC103879.1, AC103952.1, AC103993.1, AC104113.1, AC104233.1, AC104664.1, AC104779.1, AC104803.1, AC104823.1,
AC104984.2, AC106712.1, AC106791.2, AC107081.2, AC107241.1, AC107294.1, AC109471.1, AC110792.2, AC112187.3, AC113137.1, AC113146.1, AC113167.1, AC113331.1, AC113418.1, AC114401.1, AC114980.1, AC116366.1, AC116447.1, AC117383.1, AC117569.1, AC122108.2, AC123768.2, AC124016.2, AC125421.2, AC126177.2,
AC126177.8, AC128685.1, AC128707.1, AC130456.5, AC133106.1, AC133794.1, AC134407.1, AC136424.2, AC136489.1, AC138360.1, AC138932.5, AC145141.2, AC215217.1, AC233992.3, AC243829.2, AC244517.7, ACACA, ACACB, ACADSB, ACAP2, ACAT1, ACO2, ACOXL, ACSL1, ACSL3,
ACSL4, ACSL6, ACSM2B, ACSS3, ACTG1P24, ACTL6A, ACTN4P1, ACTR3, ACTR3B, ADAM10, ADAM15, ADAM19, ADAM20P1, ADAM22, ADAM29, ADAM9, ADAMTS12, ADAMTS20, ADAP1, ADAP2, ADARB2, ADCY10, ADD3, ADGB, ADGRA3,
ADGRB3, ADGRF1, ADGRF5P1, ADGRL2, ADGRL3, ADH4, ADH6, ADPGK, ADSS2, ADTRP, AF131215.2, AF230666.1, AF274854.1, AFAP1L1, AFF1, AGAP3, AGBL2, AGL, AGO3, AGPAT3, AGPS-DT, AGR2, AGR3, AGTPBP1, AHI1,
AHR, AIDA, AIFM1, AK4P5, AK9, AKAP10, AKAP17A, AKAP5, AKAP6, AKAP9, AKR1B10P2, AKR1C3, AKR1C4, AKR1D1, AKR1E2, AKR7A2, AL008723.2, AL023584.1, AL031673.1, AL033384.1, AL035425.3, AL049836.2, AL050331.2, AL078581.2, AL078645.1,
AL080313.1, AL109659.1, AL109930.1, AL117348.1, AL121759.1, AL121809.2, AL121892.1, AL133255.1, AL133467.4, AL135908.1, AL135999.3, AL136114.1, AL136164.4, AL136295.7, AL136964.1, AL138900.1, AL138963.1, AL139142.1, AL139286.2, AL139384.2, AL139424.1, AL157359.1, AL157359.2, AL157387.1, AL157937.1,
AL157944.1, AL161891.1, AL162394.1, AL352955.1, AL352977.1, AL353052.1, AL353150.1, AL353651.2, AL353740.1, AL353780.1, AL354892.2, AL354892.3, AL354936.1, AL355075.1, AL355095.1, AL355297.2, AL355306.2, AL355314.2, AL356364.1, AL357375.1, AL358335.2, AL358452.1, AL359081.1, AL359458.1, AL359555.1,
AL359697.1, AL359979.1, AL360091.1, AL360091.3, AL365184.1, AL365205.4, AL365258.1, AL445222.1, AL445309.1, AL445647.1, AL445649.1, AL450263.1, AL451064.1, AL512643.1, AL513185.1, AL513534.2, AL589765.1, AL589986.1, AL590302.1, AL590727.1, AL591030.1, AL591767.1, AL592161.1, AL596094.1, AL662889.1,
AL691482.3, ALB, ALCAM, ALDH7A1, ALDH9A1, ALG13, ALG14, ALG6, ALKBH3, ALS2, AMPD2, AMTN, ANAPC1, ANAPC11, ANAPC5, ANAPC7, ANGEL1, ANK2, ANK3, ANKIB1, ANKRA2, ANKRD13A, ANKRD18B, ANKRD19P, ANKRD20A11P,
ANKRD20A5P, ANKRD20A8P, ANKRD28, ANKRD34A, ANKRD36, ANKRD36C, ANKRD44, ANKRD46, ANKS1B, ANKUB1, ANLN, ANO10, ANO3, ANP32AP1, ANP32B, ANP32E, ANXA1, ANXA10, ANXA13, AP000350.7, AP001042.2, AP001117.1, AP001350.1, AP001442.1, AP001781.1,
AP001922.6, AP002518.2, AP002892.2, AP003396.3, AP003692.1, AP003973.2, AP005329.3, AP005530.1, AP3B1, AP4E1, API5, APMAP, APOBEC3C, APOBEC3D, APPL1, APPL2, AQP4-AS1, AQR, ARAP1, ARAP2, ARB2A, ARG2, ARHGAP19, ARHGAP21, ARHGAP32,
ARHGAP36, ARHGEF10L, ARHGEF12, ARHGEF2, ARHGEF2-AS1, ARHGEF26-AS1, ARHGEF28, ARID2, ARID4B, ARID5B, ARIH1, ARL13A, ARL14EP, ARL6, ARLN, ARPC5, ARPP21, ARRDC3, ARSG, ASAH1, ASAP3, ASCC1, ASH1L, ASMER1, ASPH,
ASPM, ASPN, ATAD2, ATF7IP, ATG16L1, ATG4C, ATG7, ATM, ATMINP1, ATOSA, ATP10B, ATP13A3, ATP13A5, ATP1B3, ATP2C1, ATP5F1A, ATP5F1BP1, ATP5PBP2, ATP6AP2, ATP6V0A2, ATP6V1C1, ATP6V1D, ATP6V1H, ATP8B4, ATP9B,
ATR, ATXN2L, ATXN7L3B, AUTS2, AXIN2, AZGP1P1, AZI2, B3GALT2, B3GNT5, BAHCC1, BAZ1A, BAZ2B-AS1, BBS2, BBS7, BBS9, BBX, BCAS3, BCL2L13, BCLAF1, BCLAF3, BDKRB1, BDP1, BEND7, BEST3, BFAR,
BHMT, BICD1, BICD1P1, BIRC6, BKGD, BLM, BLTP1, BMP15, BMP2K, BMP5, BMPR1A, BNC2, BNIP2, BNIP3L, BNIP3P45, BOD1L1, BPNT1, BPTF, BRAF, BRCA1, BRCA2, BRD3OS, BRD8, BRIP1, BRIX1,
BRIX1P1, BRMS1, BRMS1L, BRWD1, BRWD3, BTBD7, BTBD8, BTG3, BTLA, BUB1B, BZW1, C10orf67, C10orf90, C11orf58, C11orf71, C12orf75, C12orf76, C17orf114, C1GALT1C1, C1orf141, C1orf159, C1QTNF3, C21orf91-OT1, C2CD5, C2orf42,
C3, C3orf62, C4orf33, C5orf22, C6, C6orf118, C7, C7orf33, C8B, C8orf34, CA1, CAB39, CAB39L, CABCOCO1, CABYR, CACNA2D1, CACNB2, CACNB4, CACNG8, CACUL1, CADM1, CADM2, CADPS, CALB1, CAMKMT,
CAMTA1, CAPN14, CAPRIN1, CAPRIN2, CAPS2, CAPZA1, CAPZA1P3, CAPZA2, CARD8, CARD8-AS1, CARS1P2, CASP1, CASP4, CASP4LP, CAST, CAT, CATSPERB, CAVIN4, CBLN2, CBX3, CC2D2A, CCBE1, CCDC13, CCDC14, CCDC149,
CCDC150, CCDC158, CCDC162P, CCDC17, CCDC171, CCDC183, CCDC195, CCDC28A-AS1, CCDC30, CCDC50, CCDC61, CCDC73, CCDC90B, CCDC91, CCDST, CCNA2, CCNC, CCNI, CCNJL, CCNY, CCNYL2, CCT3, CCT6A, CD160, CD163,
CD1A, CD2AP, CD3D, CD3E, CD44, CD48, CD83, CDC23, CDC27, CDC40, CDC42BPA, CDC42EP3, CDC42SE2, CDCA7, CDCA7L, CDCA7P2, CDH11, CDH12, CDH20, CDH26, CDIN1, CDK11A, CDK12, CDK14, CDK5RAP2,
CDK8, CDKAL1, CDKL2, CDKL5, CDKN2AIP, CDKN2C, CDKN3, CDON, CELF5, CEMIP2, CENPC, CENPK, CENPS, CENPS-CORT, CENPW, CEP128, CEP152, CEP164, CEP192, CEP290, CEP295, CEP350, CEP41, CEP55, CEP57,
CEP83, CEP85L, CEP95, CERS3, CERS5, CERT1, CES5A, CFAP221, CFAP298, CFAP298-TCP10L, CFAP44, CFAP47, CFAP52, CFAP61, CFAP69, CFH, CFTR, CHAF1A, CHCHD6, CHD1L, CHD2, CHD8, CHD9, CHGB, CHKA,
CHMP6, CHMP7, CHN2, CHORDC1, CHP1P3, CHRM3, CHRNA5, CHSY3, CIAO2A, CIC, CIITA, CIT, CLASP1, CLC, CLCN5, CLDN1, CLDND1, CLEC9A, CLECL1P, CLGN, CLIP1, CLNK, CLPTM1, CLPX, CLRN2,
CLU, CLVS1, CLYBL, CMC1, CMC2, CMIP, CMTR2, CNBD1, CNGA1, CNGB1, CNIH3, CNOT1, CNOT2, CNOT4, CNOT6L, CNOT7, CNPY4, CNTN1, CNTN2, CNTN3, CNTN5, CNTN6, CNTNAP3, CNTNAP4, CNTRL,
COA4, COA8, COBLL1, COL10A1, COL12A1, COL14A1, COL1A2, COL28A1, COL3A1, COL4A3, COL6A6, COL9A1, COLEC10, COLEC12, COMMD2, COMP, COP1, COPA, COPB1, COPS2, COPS5, COQ10B, COQ6, CORIN, COX10-DT,
COX17, COX6CP5, COX7A2, CP, CPAP, CPD, CPED1, CPLANE1, CPLANE2, CPNE1, CPNE4, CPS1, CPSF1, CPVL, CR2, CRBN, CREB1, CREBBP, CREG2, CREM, CRISP3, CROCC, CROCCP2, CROT, CRTC3,
CRY1, CRYBG1-AS1, CRYBG2, CRYM, CSMD3, CSN1S2AP, CSNK1A1, CSNK1A1P1, CSNK2A1, CST2, CST4, CSTF2T, CSTP2, CT45A1, CT62, CTDSPL2, CTH, CTNNA1, CTNNA2, CTNNA3, CTNNBL1, CTPS1, CTSB, CTTNBP2, CXADR,
CXXC1, CYB5R1, CYB5R2, CYLC2, CYP1B1, CYP1B1-AS1, CYP2B7P, CYP2C58P, CYP2C8, CYP2G1P, CYP2G2P, CYP39A1, CYP4F2, CYP7B1, CYTH3, DAB1, DAB1-AS1, DACH2, DAP3, DAPL1, DAPP1, DBF4B, DCAF10, DCAF8, DCBLD1,
DCDC1, DCHS2, DCUN1D2, DCUN1D3, DCUN1D4, DCUN1D5, DCXR, DCXR-DT, DDIAS, DDX10, DDX18P3, DDX23, DDX4, DDX42, DDX46, DDX5, DDX60, DDX60L, DEFB112, DEFB114, DEFB122, DEFB127, DEFB130D, DEGS2, DENND1A,
DENND2B, DENND6A, DEPDC1, DERA, DERL2, DGKA, DGKG, DHDH, DHRS9, DHX29, DHX30, DHX36, DHX57, DHX9, DIAPH3, DIAPH3-AS1, DIO2, DIP2B, DIS3L, DIS3L-AS1, DISP3, DKK3, DLC1, DLEC1, DLG1,
DLG3-AS1, DLGAP3, DLX1, DLX2, DLX6, DMAC2L, DMD, DMTF1, DMXL1, DNAH12, DNAH14, DNAI3, DNAI4, DNAJA1P2, DNAJA3, DNAJB13, DNAJC1, DNAJC13, DNAJC15, DNAJC2, DNAJC7, DNAL1, DNM1L, DOCK10, DOCK7,
DPH3, DPH5-DT, DPM1, DPP10, DPP3, DPP6, DPPA3P6, DPRXP6, DPY19L4, DPYD, DPYS, DPYSL3, DRC8, DSG1, DSG1-AS1, DST, DTNA, DTNB, DTWD1, DUSP23, DUT, DUX4L35, DUX4L37, DYM, DYNC1I2,
DYNC1LI2, DYNC1LI2-DT, DYNC2H1, DYNC2LI1, DYSF, DZANK1, ECD, ECHDC1, ECT2, ECT2L, EDA, EDEM1, EDEM2, EDEM3, EEF1A1P35, EEF1AKMT2, EEF1B2P2, EEF1DP8, EEF1E1, EEF2K, EFCAB12, EFCAB13, EFCAB7, EFCAB8, EFHB,
EFHC1, EFR3A, EFTUD2, EGF, EGLN1, EGR2, EHBP1, EHF, EIF2A, EIF2B2, EIF2B4, EIF2S1, EIF3LP3, EIF4BP3, ELAC2, ELAVL4, ELF2, ELMO1, ELOA, ELOVL2, ELOVL2-AS1, ELP2, ELP4-AS1, ELSPBP1, EML5,
EML6, EMP3, ENAH, ENOPH1, ENSG00000069712, ENSG00000111850, ENSG00000119812, ENSG00000120341, ENSG00000120709, ENSG00000124224, ENSG00000132204, ENSG00000133961, ENSG00000139323, ENSG00000146147, ENSG00000151327, ENSG00000152926, ENSG00000167459, ENSG00000172912, ENSG00000173954, ENSG00000175170, ENSG00000177822, ENSG00000177855, ENSG00000178636, ENSG00000179101, ENSG00000179141,
ENSG00000179967, ENSG00000181355, ENSG00000182230, ENSG00000182621, ENSG00000183122, ENSG00000184220, ENSG00000184414, ENSG00000186301, ENSG00000187103, ENSG00000187534, ENSG00000187536, ENSG00000196096, ENSG00000196295, ENSG00000196656, ENSG00000198406, ENSG00000198580, ENSG00000199719, ENSG00000199880, ENSG00000199906, ENSG00000200385, ENSG00000200895, ENSG00000203262, ENSG00000203531, ENSG00000205464, ENSG00000206120,
ENSG00000206854, ENSG00000212051, ENSG00000213003, ENSG00000213144, ENSG00000213170, ENSG00000213178, ENSG00000213310, ENSG00000213443, ENSG00000213488, ENSG00000213514, ENSG00000213568, ENSG00000213642, ENSG00000213655, ENSG00000213690, ENSG00000214199, ENSG00000214366, ENSG00000214369, ENSG00000214534, ENSG00000214761, ENSG00000214788, ENSG00000214815, ENSG00000214843, ENSG00000215480, ENSG00000215871, ENSG00000216347,
ENSG00000216364, ENSG00000216663, ENSG00000217089, ENSG00000217120, ENSG00000217195, ENSG00000217835, ENSG00000218187, ENSG00000218347, ENSG00000218475, ENSG00000218499, ENSG00000218502, ENSG00000218809, ENSG00000218890, ENSG00000218976, ENSG00000219095, ENSG00000219314, ENSG00000220291, ENSG00000220739, ENSG00000220848, ENSG00000221725, ENSG00000222589, ENSG00000223375, ENSG00000223436, ENSG00000223506, ENSG00000223514,
ENSG00000223516, ENSG00000223745, ENSG00000223791, ENSG00000223869, ENSG00000224016, ENSG00000224031, ENSG00000224078, ENSG00000224136, ENSG00000224144, ENSG00000224204, ENSG00000224252, ENSG00000224260, ENSG00000224460, ENSG00000224521, ENSG00000224523, ENSG00000224670, ENSG00000224830, ENSG00000224899, ENSG00000224962, ENSG00000224984, ENSG00000225025, ENSG00000225039, ENSG00000225082, ENSG00000225176, ENSG00000225255,
ENSG00000225536, ENSG00000225580, ENSG00000225652, ENSG00000225746, ENSG00000225816, ENSG00000225857, ENSG00000225965, ENSG00000226013, ENSG00000226024, ENSG00000226056, ENSG00000226149, ENSG00000226161, ENSG00000226183, ENSG00000226191, ENSG00000226386, ENSG00000226522, ENSG00000226554, ENSG00000226803, ENSG00000226818, ENSG00000226945, ENSG00000226949, ENSG00000226967, ENSG00000227002, ENSG00000227028, ENSG00000227173,
ENSG00000227177, ENSG00000227236, ENSG00000227240, ENSG00000227291, ENSG00000227491, ENSG00000227514, ENSG00000227541, ENSG00000227556, ENSG00000227738, ENSG00000227773, ENSG00000227887, ENSG00000228036, ENSG00000228054, ENSG00000228055, ENSG00000228081, ENSG00000228217, ENSG00000228340, ENSG00000228372, ENSG00000228430, ENSG00000228437, ENSG00000228482, ENSG00000228506, ENSG00000228551, ENSG00000228711, ENSG00000228770,
ENSG00000228963, ENSG00000229016, ENSG00000229036, ENSG00000229127, ENSG00000229140, ENSG00000229213, ENSG00000229390, ENSG00000229436, ENSG00000229567, ENSG00000229595, ENSG00000229625, ENSG00000229700, ENSG00000229766, ENSG00000229785, ENSG00000229910, ENSG00000229946, ENSG00000229976, ENSG00000230021, ENSG00000230191, ENSG00000230192, ENSG00000230243, ENSG00000230276, ENSG00000230617, ENSG00000230781, ENSG00000230783,
ENSG00000230879, ENSG00000230911, ENSG00000230929, ENSG00000230990, ENSG00000231124, ENSG00000231150, ENSG00000231264, ENSG00000231296, ENSG00000231335, ENSG00000231353, ENSG00000231397, ENSG00000231409, ENSG00000231523, ENSG00000231722, ENSG00000231726, ENSG00000231764, ENSG00000231956, ENSG00000231991, ENSG00000232044, ENSG00000232144, ENSG00000232162, ENSG00000232173, ENSG00000232212, ENSG00000232320, ENSG00000232446,
ENSG00000232554, ENSG00000232624, ENSG00000232687, ENSG00000232788, ENSG00000232809, ENSG00000232834, ENSG00000232908, ENSG00000232951, ENSG00000233129, ENSG00000233229, ENSG00000233272, ENSG00000233299, ENSG00000233405, ENSG00000233491, ENSG00000233526, ENSG00000233528, ENSG00000233578, ENSG00000233673, ENSG00000233705, ENSG00000233805, ENSG00000233876, ENSG00000234041, ENSG00000234099, ENSG00000234104, ENSG00000234192,
ENSG00000234356, ENSG00000234502, ENSG00000234678, ENSG00000234680, ENSG00000234716, ENSG00000234782, ENSG00000234877, ENSG00000234984, ENSG00000235101, ENSG00000235105, ENSG00000235150, ENSG00000235219, ENSG00000235290, ENSG00000235416, ENSG00000235497, ENSG00000235512, ENSG00000235610, ENSG00000235669, ENSG00000235810, ENSG00000235859, ENSG00000235871, ENSG00000235930, ENSG00000235968, ENSG00000236073, ENSG00000236099,
ENSG00000236136, ENSG00000236176, ENSG00000236199, ENSG00000236277, ENSG00000236347, ENSG00000236365, ENSG00000236430, ENSG00000236505, ENSG00000236562, ENSG00000236621, ENSG00000236691, ENSG00000236698, ENSG00000236770, ENSG00000236822, ENSG00000236900, ENSG00000236928, ENSG00000236953, ENSG00000237074, ENSG00000237252, ENSG00000237331, ENSG00000237373, ENSG00000237499, ENSG00000237528, ENSG00000237666, ENSG00000237674,
ENSG00000237705, ENSG00000237987, ENSG00000238221, ENSG00000238223, ENSG00000238225, ENSG00000238279, ENSG00000238324, ENSG00000239112, ENSG00000239519, ENSG00000239622, ENSG00000240027, ENSG00000240052, ENSG00000240108, ENSG00000240416, ENSG00000240459, ENSG00000240535, ENSG00000240677, ENSG00000240774, ENSG00000240804, ENSG00000241305, ENSG00000241607, ENSG00000241651, ENSG00000241767, ENSG00000241993, ENSG00000242152,
ENSG00000242178, ENSG00000242195, ENSG00000242272, ENSG00000242307, ENSG00000242488, ENSG00000242561, ENSG00000242660, ENSG00000242814, ENSG00000242828, ENSG00000242945, ENSG00000242990, ENSG00000243024, ENSG00000243116, ENSG00000243243, ENSG00000243659, ENSG00000244088, ENSG00000244167, ENSG00000244479, ENSG00000244676, ENSG00000244712, ENSG00000245694, ENSG00000245750, ENSG00000245958, ENSG00000246095, ENSG00000246250,
ENSG00000248161, ENSG00000248281, ENSG00000248286, ENSG00000248375, ENSG00000248456, ENSG00000248457, ENSG00000248475, ENSG00000248639, ENSG00000248651, ENSG00000248685, ENSG00000248740, ENSG00000248763, ENSG00000248770, ENSG00000248795, ENSG00000248955, ENSG00000249116, ENSG00000249127, ENSG00000249157, ENSG00000249203, ENSG00000249210, ENSG00000249244, ENSG00000249249, ENSG00000249253, ENSG00000249353, ENSG00000249460,
ENSG00000249515, ENSG00000249551, ENSG00000249623, ENSG00000249735, ENSG00000249738, ENSG00000249744, ENSG00000249761, ENSG00000249763, ENSG00000249904, ENSG00000249936, ENSG00000249955, ENSG00000250048, ENSG00000250100, ENSG00000250130, ENSG00000250145, ENSG00000250166, ENSG00000250169, ENSG00000250182, ENSG00000250322, ENSG00000250329, ENSG00000250519, ENSG00000250612, ENSG00000250642, ENSG00000250666, ENSG00000250760,
ENSG00000250762, ENSG00000250828, ENSG00000250910, ENSG00000251012, ENSG00000251209, ENSG00000251250, ENSG00000251361, ENSG00000251401, ENSG00000251436, ENSG00000251438, ENSG00000251463, ENSG00000251584, ENSG00000251593, ENSG00000251604, ENSG00000251627, ENSG00000251635, ENSG00000251730, ENSG00000252136, ENSG00000252290, ENSG00000252537, ENSG00000252850, ENSG00000253290, ENSG00000253320, ENSG00000253330, ENSG00000253348,
ENSG00000253383, ENSG00000253438, ENSG00000253477, ENSG00000253553, ENSG00000253564, ENSG00000253590, ENSG00000253615, ENSG00000253630, ENSG00000253631, ENSG00000253660, ENSG00000253683, ENSG00000253723, ENSG00000253894, ENSG00000253952, ENSG00000253964, ENSG00000253993, ENSG00000254054, ENSG00000254086, ENSG00000254099, ENSG00000254112, ENSG00000254163, ENSG00000254244, ENSG00000254328, ENSG00000254441, ENSG00000254449,
ENSG00000254512, ENSG00000254583, ENSG00000254678, ENSG00000254747, ENSG00000254879, ENSG00000254941, ENSG00000254949, ENSG00000255001, ENSG00000255018, ENSG00000255051, ENSG00000255159, ENSG00000255169, ENSG00000255198, ENSG00000255220, ENSG00000255265, ENSG00000255338, ENSG00000255409, ENSG00000255430, ENSG00000255445, ENSG00000255452, ENSG00000255485, ENSG00000255513, ENSG00000255517, ENSG00000255551, ENSG00000255583,
ENSG00000255639, ENSG00000255819, ENSG00000255960, ENSG00000256148, ENSG00000256151, ENSG00000256393, ENSG00000256465, ENSG00000256499, ENSG00000256650, ENSG00000256745, ENSG00000256779, ENSG00000256799, ENSG00000257231, ENSG00000257414, ENSG00000257730, ENSG00000257820, ENSG00000257878, ENSG00000257894, ENSG00000257912, ENSG00000258073, ENSG00000258186, ENSG00000258352, ENSG00000258463, ENSG00000258563, ENSG00000258570,
ENSG00000258590, ENSG00000258628, ENSG00000258656, ENSG00000258734, ENSG00000258744, ENSG00000258892, ENSG00000258965, ENSG00000258983, ENSG00000259059, ENSG00000259238, ENSG00000259241, ENSG00000259279, ENSG00000259315, ENSG00000259363, ENSG00000259380, ENSG00000259450, ENSG00000259467, ENSG00000259531, ENSG00000259532, ENSG00000259545, ENSG00000259670, ENSG00000259686, ENSG00000259700, ENSG00000259702, ENSG00000259722,
ENSG00000259786, ENSG00000259854, ENSG00000259905, ENSG00000260005, ENSG00000260159, ENSG00000260232, ENSG00000260326, ENSG00000260450, ENSG00000260746, ENSG00000260766, ENSG00000260795, ENSG00000260828, ENSG00000260976, ENSG00000261144, ENSG00000261190, ENSG00000261232, ENSG00000261278, ENSG00000261326, ENSG00000261410, ENSG00000261645, ENSG00000261666, ENSG00000261711, ENSG00000262294, ENSG00000262322, ENSG00000262879,
ENSG00000263096, ENSG00000263154, ENSG00000264444, ENSG00000264458, ENSG00000264538, ENSG00000264659, ENSG00000265352, ENSG00000265794, ENSG00000265818, ENSG00000266179, ENSG00000266270, ENSG00000266296, ENSG00000266448, ENSG00000266479, ENSG00000267097, ENSG00000267101, ENSG00000267112, ENSG00000267140, ENSG00000267199, ENSG00000267337, ENSG00000267418, ENSG00000267550, ENSG00000267570, ENSG00000267775, ENSG00000267924,
ENSG00000268080, ENSG00000268153, ENSG00000268163, ENSG00000268278, ENSG00000268967, ENSG00000269237, ENSG00000269274, ENSG00000269693, ENSG00000269998, ENSG00000270308, ENSG00000270332, ENSG00000270342, ENSG00000270394, ENSG00000270446, ENSG00000270449, ENSG00000270475, ENSG00000270533, ENSG00000270575, ENSG00000270578, ENSG00000270706, ENSG00000270708, ENSG00000270849, ENSG00000270858, ENSG00000270983, ENSG00000270992,
ENSG00000270997, ENSG00000271264, ENSG00000271290, ENSG00000271335, ENSG00000271494, ENSG00000271559, ENSG00000271596, ENSG00000272367, ENSG00000272383, ENSG00000272562, ENSG00000272679, ENSG00000273007, ENSG00000273046, ENSG00000273047, ENSG00000273234, ENSG00000273373, ENSG00000273398, ENSG00000273719, ENSG00000274004, ENSG00000274409, ENSG00000274562, ENSG00000274666, ENSG00000274709, ENSG00000274775, ENSG00000274800,
ENSG00000274878, ENSG00000275110, ENSG00000275134, ENSG00000275515, ENSG00000275839, ENSG00000276074, ENSG00000276569, ENSG00000276632, ENSG00000276673, ENSG00000277124, ENSG00000277288, ENSG00000277304, ENSG00000277408, ENSG00000277426, ENSG00000278029, ENSG00000278256, ENSG00000278406, ENSG00000278482, ENSG00000278616, ENSG00000278638, ENSG00000278830, ENSG00000278894, ENSG00000278900, ENSG00000278912, ENSG00000278917,
ENSG00000278985, ENSG00000279031, ENSG00000279045, ENSG00000279075, ENSG00000279100, ENSG00000279130, ENSG00000279161, ENSG00000279229, ENSG00000279239, ENSG00000279269, ENSG00000279295, ENSG00000279306, ENSG00000279310, ENSG00000279314, ENSG00000279341, ENSG00000279379, ENSG00000279405, ENSG00000279432, ENSG00000279503, ENSG00000279628, ENSG00000279654, ENSG00000279659, ENSG00000279690, ENSG00000279701, ENSG00000279707,
ENSG00000279717, ENSG00000279759, ENSG00000279793, ENSG00000279824, ENSG00000279845, ENSG00000279951, ENSG00000279983, ENSG00000279989, ENSG00000280048, ENSG00000280196, ENSG00000280212, ENSG00000280243, ENSG00000280283, ENSG00000280300, ENSG00000280320, ENSG00000280347, ENSG00000280360, ENSG00000280378, ENSG00000280416, ENSG00000280430, ENSG00000280432, ENSG00000280438, ENSG00000280711, ENSG00000281527, ENSG00000281608,
ENSG00000281676, ENSG00000281881, ENSG00000282218, ENSG00000282682, ENSG00000283052, ENSG00000283130, ENSG00000283197, ENSG00000283208, ENSG00000283214, ENSG00000283219, ENSG00000283321, ENSG00000283436, ENSG00000283460, ENSG00000283483, ENSG00000283491, ENSG00000283529, ENSG00000283554, ENSG00000283582, ENSG00000283653, ENTREP1, ENY2, EP300, EPB41L3, EPC1, EPC2,
EPCIP-AS1, EPG5, EPHA4, ERBB4, ERBIN, ERCC5, ERG, ERICH6, ERICH6-AS1, ERO1B, ERP44, ESR1, ESRP1, ESRRG, ETV5, EVA1A, EVI5, EWSR1P2, EXO1, EXOC4, EXOC5, EXOSC9, EXTL3, EYA2, EYS,
F3, FABP9, FAF1, FAF1-AS1, FAIM, FAM110B, FAM114A1, FAM114A2, FAM133FP, FAM149A, FAM149B1P1, FAM151AP1, FAM153A, FAM168A, FAM169A, FAM184A, FAM204A, FAM227A, FAM227B, FAM234B, FAM41C, FAM47E, FAM47E-STBD1, FAM81A, FAM81B,
FANCA, FANCI, FANCM, FAP, FAR2P1, FARP2, FAS, FAT2, FBF1, FBLN5, FBRS, FBXL14, FBXL20, FBXL3, FBXO15, FBXO38, FBXO4, FBXO47, FCER1A, FCRL1, FDPSP1, FGB, FGD4, FGD6, FGF12,
FGF14, FGF21, FGF5, FGFBP3, FHL2, FITM2, FKBP3, FLT1, FLVCR1, FLYWCH1P1, FMC1, FMN1, FMNL2, FMO2, FMO6P, FNBP4, FNDC3A, FNDC3B, FNDC7, FNIP2, FOCAD, FOLH1, FOSB, FOXB1, FOXC2

Factor: SATB1 (SATB homeobox 1)
